mantle zone of r7BM
Mus musculus, Enrichr library Allen Brain Atlas

Set type: genes expressed above or below the brain average in a brain structure
Resource: http://www.brain-map.org/

Up-regulated or higher (301):
Pdss2, Or2t6, Elf4, Apeh, Mrgpre, Or52d1, Psma8, Tcfl5, Vpreb3, Frs3, Cyth2, Gja8, Ano2, Prpsap1, Pof1b, Ckap2l, Cd300lg, Rnf115, Gpr45, Mki67, Wnt7a, Hcrtr2, Cnmd, Ctrl, SLCO6A1,
Or10c1, B3gnt8, Traf3, Mcm6, Ptpn18, Slc6a19, Hpx, Mbtps2, Armcx5, Efhd1, Tssc4, Snx22, Abcc2, Fam170a, Aicda, Spon2, Thtpa, Timd4, Mapk12, Pop7, C9ORF85, C10ORF128, Hmmr, Apcs, Tmc1,
Parn, Vwa5b1, Cdkn2b, Mgst2, Plxna3, Sh2d7, Gabra6, ERVFRD-1, Pdgfrl, Myom3, Gramd2b, TAS2R7, Myl12b, Thumpd2, Smpdl3a, Znrd2, Egf, Traf5, Gbx2, Abhd10, Prdm14, Rem1, Pycr2, Xpnpep2, Adamtsl2,
Pot1a, Awat1, Ppp1r14b, Alx1, Dsc2, Tmem41b, Irf7, Nup62, Ubqln3, Gyg1, Sack1h, Wnt2b, Slc10a5, Pyy, Fhit, Lrp2bp, Artn, TAS2R41, Dnase1, Agpat3, Lgr5, Slc22a13, Dtd1, Nlrc4, Tmem54,
Or13a1, Tut4, Pdcl3, Exog, Rnf7, Fbxw8, Myh7, Lad1, Slc38a5, Clic5, Nfam1, Timm10, Tph2, Pcdhga2, Spats1, Eps8l3, Snx6, Ankrd35, Cnga4, Gsr, Gtf3a, Prr9, Nhlrc2, Zcwpw1, Grin3b,
Tshb, Nsun6, Slc25a47, Sncg, Gngt1, Pon3, Krtap15-1, Micos10, Rgs1, Mepe, Edil3, Fgf15, Zc3h12c, Arhgap28, Tceal7, C8ORF74, Dnajc5b, Kcnj8, Bdkrb2, TAS2R4, Gfra3, Itga11, Slc6a18, Enkur, Ccdc54,
Or4q3, Edem1, Lrrc8a, Gfral, Frrs1, Folr2, Adamts6, Ncoa4, Emd, Ankrd55, Rfx6, Nr0b2, Irak1bp1, Fig4, Ccdc61, Snrnp35, Hlx, Mpp4, Igf1, Rcbtb2, Pask, C12ORF65, Slc50a1, Mast4, Lysmd3,
Hoxa4, Clybl, Kiss1, Wdr45, Mdc1, Jkamp, Dnajc3, Pdlim2, Iho1, Ankrd28, Med8, Pkdrej, Cabyr, Sfrp4, Olig3, Ggct, Camsap3, Acad8, C1ql4, Mmaa, Nop10, Ndufa2, Cop1, Rnf151, C16ORF13,
Klhl15, Slc2a4, Dcaf4, Ppil1, Ppp1r27, Tigd4, Crh, Impg1, Zfx, Hmgb4, Zc3h6, Cradd, Kcng2, Lrriq4, Cxcr1, Tex13b, Ghdc, Pcnx3, Avl9, C10ORF11, Baz2b, Fads3, Adamts10, Rufy4, Gpr82,
Or2c1, Avpr1a, Lmx1b, Fut4, Nox1, H1f8, Zfp341, Or51d1, Or10j5, Aif1, Dytn, Tmco1, Angptl1, Atp5mf, Taar6, Slc25a31, Ehmt1, Upf3b, Serpina11, Papln, M6pr, Fam135a, Gnpnat1, Nedd1, Trim55,
Vapb, Hax1, Aqp5, Acot8, Sfn, Alg2, Emilin3, Gcnt3, Msto1, Palb2, Oasl2, Casp8ap2, Zfp639, Otos, Runx1, Mos, Sema3b, Ofd1, Upk1b, Gigyf2, Tmprss7, Acads, Lsm14b, Ly86, Btd,
Dnajb7, Cstb, Prss56, Fggy, Tshz2, Aurka, Irak3, Sgpp1, Xcl1, ZNF438, Atp1b4, Hoxd10, Antkmt, Utp3, Tmem17, Sgcd, Ftsj3, Syde2, Srd5a3, Lax1, Prodh2, Muc20, Stx19, Nt5c, Mrpl46,
Grem2

Down-regulated or lower (300):
Ankrd26 Cd2 Pdxp Ddx18 Rtbdn Dlgap5 Susd5 Emilin1 Acot2 C19ORF70 H2az2 Agpat1 Cldn19 Slc39a4 Nup107 C1ORF111 Araf Itm2a Bicdl2 Dclre1b Lrp10 Parp8 Mis12 Zfp14 Narf
Pigs Fbxl8 Banp C9ORF78 Zfp629 Txndc12 St8sia2 Agbl5 Ankrd53 Rfx4 Polr2d Slc3a1 Leng8 Maz Mrc1 Ky Dab2 Zp2 Ftsj1 Serpine1 Plat Wdr82 Ccdc33 Rfwd3 Hvcn1
Twf1 Anpep Galt Psmb8 Noxo1 Dock6 Tpk1 Gga1 Cpt1b Med25 Errfi1 Acot9 Tex101 Dtx4 Mpig6b Gatd1 Ccnl2 Glra3 FUT10 Cwc27 Scn5a Cdx1 Fgfbp1 Frmd8 TPD52L3
Carf Hdx Smarce1 Tcea1 Timp3 Asrgl1 Il18r1 Slc30a2 OR13C8 Slc2a9 Ddx46 S100a8 Loxl1 Slc23a1 Bcap29 ZNF7 Ctsz Nat14 Sirt7 C10ORF82 Nherf1 Rnft1 Mpv17l2 Kcnj9 Mad2l2
Gfra2 C1qc Mrpl53 FAHD2B Zcchc24 Rab17 Sys1 Capg C1rl Celf3 Doc2b Ankrd45 Sugp2 C7ORF31 Cidea Zfp335 C16ORF46 Tecpr1 Svbp Tia1 Chl1 Them5 Grap Rapgefl1 Chtf8
Gapdhs Chrng Qrfpr Lrit1 Tes Tagap Utp23 Usp30 Lhfpl4 ZNF275 Dtx2 Pax1 Eif4ebp1 LOC646862 Barhl1 Lsm11 Fgf3 Smtnl1 Ltbp4 Six2 Arhgap45 Nme6 Fam133b Thbs1 Ctps2
Npepps Prm3 Cyp27b1 Mgst1 Zc3h12a Ctxn1 Pgls Moxd1 Lsm5 Ablim3 Abhd13 Pelp1 Cbx4 Mtfr1 Gas7 Mettl25b Slc12a9 Ctsh Wipi1 Lyl1 Neurod2 Mef2d Morn4 Hrh4 Zc3h12d
Cdc40 Plec Psmc3ip Cabp5 Celf2 Rdh16 Xrcc1 Ccdc7a Angel1 Sike1 Cxcr3 Dmrt1 Fam32a Pogk Rsl24d1 B3gat2 Srsf11 Copb1 Prkg1 Lgals3 Grm8 Tril Lrrc23 Cog8 Pirb
Kcne5 Ccdc68 Fancd2 Prss46 Pla2g2f Rnf141 Hs2st1 Syt14 Fmod Fbxo30 Las1l Unc13b Fbxl20 Rbm12 Rangrf Hebp1 Fam47c Rbm8a Pcdh20 C4ORF29 Fbxo4 Gdf6 Sema3f Igfbp5 U2af2
Rnf25 Armcx3 Pla2g3 Ccnb3 Rcn3 Zgpat C1qa Fam20a Tmem150a Hp Slc16a11 Slc4a1ap Xpo1 Ankrd7 Naa35 Rai2 Arhgdib Rsf1 Palld Il17f Htra3 Rev1 Lrrc2 Kcnip3 Dchs1
Cdhr5 Mprip Trappc9 Dimt1 Gja4 Chrnd Prom2 Paqr3 Clic3 Mc2r Trim60 Pabpc5 Dbf4 Dnaaf4 C11ORF30 Ctu1 Dlk2 Slc7a11 Fosb Ptk2 Zmat1 Drd3 Mapk7 Piga Taf8
Agxt Msc Tmem86a Dek Cspg4 Kcnk16 Agap2 Ppp1r3c Il31ra Pdzd4 Tmie Il23a KIAA2022 Syt5 Polr3f Zfp46 Trp53i11 Rfc2 Eng Nck1 Htra4 Syt6 Necap2 Mmp13 Ifrd1
